Organism: Homo sapiens
Source: Gene Ontology annotations
Aspect: biological process
Evidence codes: IDA direct assay

Genes annotated directly (1):
- BMP4 (bone morphogenetic protein 4): involved in, IDA PMID:12141440

GO term: negative regulation of metanephric comma-shaped body morphogenesis
Any process that stops, prevents, or reduces the frequency, rate or extent of metanephric comma-shaped body morphogenesis.
Identifier: GO:2000007
Parent terms: is a negative regulation of developmental process; is a regulation of metanephric comma-shaped body morphogenesis
Regulates: negatively regulates metanephric comma-shaped body morphogenesis
